Gene list: mitochondrial respiratory chain complex III (GO:0005750)
Species: Saccharomyces cerevisiae
Database: YeastEnrichr library GO Cellular Component 2018
Set type: genes annotated to a Gene Ontology cellular component

Genes (11):
- MAS1 (mitochondrial processing peptidase)
- QCR6 (ubiquinol--cytochrome-c reductase subunit 6)
- QCR10 (ubiquinol--cytochrome-c reductase subunit 10)
- QCR2 (ubiquinol--cytochrome-c reductase subunit 2)
- QCR9 (ubiquinol--cytochrome-c reductase subunit 9)
- CYT1 (ubiquinol--cytochrome-c reductase catalytic subunit CYT1)
- QCR7 (ubiquinol--cytochrome-c reductase subunit 7)
- COR1 (ubiquinol--cytochrome-c reductase subunit COR1)
- RIP1 (ubiquinol--cytochrome-c reductase catalytic subunit RIP1)
- COB (cytochrome b)
- QCR8 (ubiquinol--cytochrome-c reductase subunit 8)
